Organism: Homo sapiens
Source: GenCC gene-disease validity submissions

Genes (1):
- MALT1 (MALT1 paracaspase): moderate (autosomal recessive, Ambry Genetics); definitive (autosomal recessive, ClinGen) PMID:14576442 PMID:23727036; strong (autosomal recessive, Labcorp Genetics (formerly Invitae)) PMID:23727036 PMID:25627829; supportive (autosomal recessive, Orphanet) PMID:23727036 PMID:24332264; 1 more

Disease: combined immunodeficiency due to MALT1 deficiency
Identifier: MONDO:0014197
